# L-serine:pyruvate transaminase activity

Organism: Rattus norvegicus
Source: Gene Ontology annotations
Aspect: molecular function
Evidence codes: EXP inferred from experiment; IBA biological aspect of ancestor; IDA direct assay; IEA electronic annotation; ISO sequence orthology

Catalysis of the reaction: L-serine + pyruvate = 3-hydroxypyruvate + L-alanine.

Genes annotated directly (1):
- Agxt (alanine--glyoxylate aminotransferase): enables, EXP PMID:10347151; IDA PMID:3894025; IEA; IBA; 1 more

Identifier: GO:0004760
Synonyms: L-serine-pyruvate transaminase activity; serine-pyruvate aminotransferase activity
Parent terms: is a L-alanine:oxo-acid transaminase activity
